# capg-2 (CAP-G condensin subunit)

Organism: Caenorhabditis elegans
Source: ChIP-Atlas target genes
Method: ChIP-seq peaks within 1 kb of the transcription start site, averaged over public experiments; at most 1,000 genes are listed

Genes ranked by mean peak score (553):
frm-5.2 C55C3.8 F39E9.14 srh-246 C26H9A.3 Y51B9A.5 C53C11.4 ZK1053.2 K08D8.6 K08D8.1 Y57G11C.8 Y62E10A.3 Y8A9A.2 Y57G11C.1130 Y62H9A.7 clec-9 Y71A12B.12 trf-2 ugt-24 C49A9.6 unc-82 Y80D4G.2 T13G4.4 clec-223 sre-47
snf-7 str-52 srbc-20 vps-39 Y1A5A.1 C36E8.6 K08E7.8 srt-28 C24B9.3 unc-85 pck-2 Y41E3.13 mec-6 W02D3.4 W02D3.13 srv-21 Y23H5B.3 egas-1 clec-175 Y48G10A.2 fbxa-75 sdz-19 F09E5.8 set-25 irld-1
C17H11.4 clc-23 asp-19 npp-18 rgs-8.2 F44E7.4 Y20F4.4 tasp-1 rnf-113 K01G5.10 Y61B8B.3 rgs-8.1 Y105C5A.10 mlcd-1 Y54B9A.1 Y47H10A.4 Y81B9A.2 oac-12 ears-2 uncp-18 fld-1 dnj-29 ndua-2 rpl-3 hsp-60
Y22D7AL.10 rpl-35 srsx-6 srz-32 cdc-48.1 C06A1.6 his-65 his-57 his-47 his-66 his-58 F21H12.3 fmo-2 rps-28 Y41D4B.4 cyp-31A2 msrp-2 his-48 Y60A9A.1 snt-5 Y43F4A.4 rnf-121 C16C10.4 atx-2 ecps-1
srx-115 C04B4.6 ftt-2 arrd-24 swsn-3 rpl-18A cyc-2.1 Y17G9B.5 ZC262.7 elk-2 fbxa-221 srx-125 nmad-1 hach-1 rpl-15 K11H12.8 K11H12.1 tre-1 dad-1 spe-48 spgt-1 set-21 rpl-7A his-68 his-67
alg-5 krr-1 gei-6 nssp-50 Y53F4B.26 plrg-1 fkb-1 cox-5A sre-1 B0495.9 cox-5B F39G3.3 spcs-3 K12H4.6 K12H4.5 K12H4.3 nhr-141 K05C4.7 algn-7 ZK1248.17 H41C03.3 cox-6B nduc-2 Y71H2AM.20 C46F11.4
smg-2 haf-6 eef-1A.1 ins-39 ccdc-47 AH10.2 rps-3A ifet-1 tba-1 iff-2 F54C9.14 cct-8 Y55F3AR.2 sao-1 czw-1 algn-13 R10D12.13 F20D12.12 hsp-1 rps-24 Y39B6A.43 his-62 his-61 mog-4 rab-19
Y62E10A.23 Y62E10A.20 etfr-1 K08F11.1 spd-5 npp-6 fbxb-58 ska-3 rps-12 rps-19 hsr-9 rpl-12 lin-54 R148.3 clec-122 clec-196 hxk-2 cdk-9 rpa-2 nra-2 lin-53 rfc-4 sec-61.A rps-18 ubr-4
ssb-1 set-16 rps-20 ekl-4 drr-2 F13H8.2 serp-1.1 egg-5 cpf-2 Y20F4.8 sas-5 piit-1 B0284.3 tra-3 dld-1 nspg-9 Y105C5A.1272 Y105C5A.1268 his-18 his-17 frpr-13 his-6 his-5 T26C11.2 lin-42
catp-1 asp-1 spcs-2 mrg-1 bet-2 spn-4 spe-39 F44E5.4 rtfo-1 K09G1.1 klp-18 cogc-2 syf-2 klp-6 K04G7.1 npl-4.1 mcm-3AP tba-2 rpl-18 gly-10 C47B2.2 W07G1.1 F37F2.2 K07C5.13 mus-101
F37D6.3 D2062.1 puf-9 atat-2 Y54G11A.2 rpl-35A B0511.11 Y73F8A.15 T27A8.7 C04B4.1 swsn-7 arf-6 Y116A8C.9 pgap-1 nurf-1 ima-1 dvc-1 atp-2 C34E10.12 C34E10.10 rpl-22 ify-1 rps-8 math-46 tag-340
nhl-2 T26A8.4 pdtf-1 W09C5.12 thoc-7 rpl-29 lin-9 nssp-40 Y73B6BL.270 vig-1 vps-25 sec-61.G F32D8.7 F32D8.13 rpl-23 his-4 his-3 mrck-1 rps-4 Y43B11AR.3 col-144 col-10 lelo-2 Y25C1A.8 R12A1.3
gnrr-1 usp-4 miz-1 hrg-6 nlp-4 lin-59 Y53F4B.7 F59C6.18 mcrs-1 atp-1 ogdh-1 wip-1 larp-1 mig-5 cct-1 F16G10.9 F59E12.6 F59E12.15 cdk-14 rpl-14 col-3 col-117 F46F2.3 epn-1 Y61A9LA.12
rps-11 ragc-1 M01G12.10 unc-45 tag-115 mtss-1 mig-22 prp-19 far-1 emb-1 K10D2.5 rpl-4 pbs-5 B0041.8 eel-1 Y106G6E.8 wee-1.3 rps-9 rpl-23A.1 lsm-1 dpy-4 Y53C12A.6 Y53C12A.11 ZC204.13 eif-3.B
rps-5 pigk-1 npp-8 cmtr-1 tbb-2 M01F1.8 vha-8 C17H12.2 swp-1 srh-24 rnp-6 rde-10 phip-1 enu-3.5 col-166 cids-2 che-14 cec-7 F33H12.1 wwp-1 asp-6 rpl-31 his-50 his-49 his-28
his-27 sac-2 rpsa-1 rbg-3 cls-2 R107.5 B0393.8 tub-2 kbp-3 Y71G12A.5 trap-2 rab-7 mex-1 ile-2 duo-3 W03C9.5 F28H1.5 Y39E4B.6 hil-7 set-26 rpn-3 rpl-34 rpl-28 pqn-59 mrpl-49
kin-19 hsp-110 tsr-2 R11D1.13 F41F3.8 F41F3.3 rpl-10a Y71F9AL.9 rsp-6 rps-3 rpl-5 col-38 bcs-1 F46H5.2 C33H5.13 C23G10.2 tbg-1 rpac-19 B0513.4 sms-2 gmps-1 cpt-2 cap-2 C08F8.9 T25D1.3
T02E1.2 suf-1 rpl-26 cpf-1 C02E7.7 C02E7.6 sup-35 Y48A6C.4 tos-1 srsx-7 rpl-6 math-33 erfa-3 cgh-1 C07H6.9 sap-140 ubc-6 rpl-11.2 aka-1 ubc-12 rbm-3.2 rbm-3.1 his-44 his-43 his-16
his-15 his-12 his-11 srh-171 T24B8.3 rps-6 rpl-37.2 rab-18 pitp-1 par-2 mdt-19 kbp-4 hyls-1 hpo-9 his-8 his-7 apb-1 rpl-37.1 rps-15A polh-1 col-167 act-4 Y73F4A.1 rpl-27A sec-15
rps-16 mut-15 fib-1 F09C8.2 rplp-2.1 etfm-1 C28G1.2 mrps-28 K07C5.3 pqn-51 K11D12.14 ufbp-1 unc-16 uba-5 rbc-2 mrpl-39 gly-7 clec-53 ndua-8 Y54F10AM.15 F54D10.5 imb-3 sco-1 gex-3 elpc-4
abcf-2 T27E9.2 F13C5.2 C26B2.7 C09B9.7 C01F1.6 rml-4 rpl-7 pph-5 F53G12.9 trap-3 sec-61.B crt-1 top-2 npp-3 mrps-21 jmjd-1.2 K06C4.1 H39E23.3 F29B9.11 F07B7.8 gly-13 B0416.7 wrb-1 rpl-19
his-54 his-53 his-52 his-51 his-22 his-21 his-20 his-19 Y50D4A.6 C09D4.4 vha-13 cept-2 myrf-2 klp-13 kel-3 hsp-3 npl-4.2 eif-3.L his-9 his-26 his-25 his-14 his-13 his-10 gtnt-46
rrsr-1 cyb-2.1 phb-2
